# Gap junction trafficking and regulation

Organism: Homo sapiens
Source: miEAA, miRPathDB Reactome mature

microRNAs (2):
- hsa-miR-382-3p
- hsa-miR-4272
